microRNA set: immunoglobulin transcytosis in epithelial cells mediated by polymeric immunoglobulin receptor (GO:0002415)
Species: Homo sapiens
Database: miEAA, GO Annotations indirect mature

microRNAs (84):
- hsa-miR-1224-3p
- hsa-miR-1236-3p
- hsa-miR-1260a
- hsa-miR-1260b
- hsa-miR-1273h-5p
- hsa-miR-133a-3p
- hsa-miR-149-3p
- hsa-miR-150-5p
- hsa-miR-1827
- hsa-miR-1910-3p
- hsa-miR-198
- hsa-miR-2116-3p
- hsa-miR-2276-5p
- hsa-miR-24-3p
- hsa-miR-2467-3p
- hsa-miR-30b-3p
- hsa-miR-30c-1-3p
- hsa-miR-30c-2-3p
- hsa-miR-3122
- hsa-miR-3183
- hsa-miR-3612
- hsa-miR-3620-3p
- hsa-miR-365a-5p
- hsa-miR-365b-5p
- hsa-miR-3667-3p
- hsa-miR-3689a-3p
- hsa-miR-3689b-3p
- hsa-miR-3689c
- hsa-miR-3913-5p
- hsa-miR-3937
- hsa-miR-4281
- hsa-miR-4284
- hsa-miR-4486
- hsa-miR-450a-1-3p
- hsa-miR-4649-5p
- hsa-miR-4652-5p
- hsa-miR-4706
- hsa-miR-4713-5p
- hsa-miR-4723-3p
- hsa-miR-4728-5p
- hsa-miR-4743-5p
- hsa-miR-4749-5p
- hsa-miR-4793-3p
- hsa-miR-5003-3p
- hsa-miR-500a-5p
- hsa-miR-504-5p
- hsa-miR-508-5p
- hsa-miR-532-3p
- hsa-miR-583
- hsa-miR-6089
- hsa-miR-642a-5p
- hsa-miR-650
- hsa-miR-6511a-5p
- hsa-miR-6512-3p
- hsa-miR-6513-5p
- hsa-miR-661
- hsa-miR-6720-5p
- hsa-miR-6729-5p
- hsa-miR-6734-3p
- hsa-miR-6769b-3p
- hsa-miR-6779-5p
- hsa-miR-6780a-3p
- hsa-miR-6780a-5p
- hsa-miR-6785-5p
- hsa-miR-6788-5p
- hsa-miR-6799-5p
- hsa-miR-6808-5p
- hsa-miR-6817-3p
- hsa-miR-6849-3p
- hsa-miR-6868-3p
- hsa-miR-6881-3p
- hsa-miR-6883-5p
- hsa-miR-6892-3p
- hsa-miR-6893-5p
- hsa-miR-7106-5p
- hsa-miR-7111-3p
- hsa-miR-7152-3p
- hsa-miR-744-5p
- hsa-miR-766-3p
- hsa-miR-7703
- hsa-miR-877-3p
- hsa-miR-887-5p
- hsa-miR-939-3p
- hsa-miR-940
